# response to pheromone (GO:0019236)

Organism: Caenorhabditis elegans
Source: WormEnrichr library GO Biological Process AutoRIF Predicted zscore
Set type: genes predicted for the term from their co-expression with genes already linked to it

Genes (200):
aat-5, abts-3, ace-2, aex-3, aexr-3, amt-3, arcp-1, atln-2, bug-1, C03H5.6, C26D10.6, cab-1, cal-4, camt-1, ccb-1, cdka-1, ceh-18, cest-19, cha-1, ckr-2, clh-2, clip-1, cmk-1, cpna-5, daf-5,
dgk-1, dgk-3, dgk-5, DH11.5, dlk-1, dmsr-1, dmsr-8, dop-1, dop-2, dop-5, dyn-1, eat-4, egl-10, egl-19, egl-2, egl-21, egl-8, exp-2, F10E7.9, F19C6.3, F20D6.8, F21D12.3, F28E10.1, F32B5.7, F54C9.7,
F54G2.1, flp-1, flp-7, flp-9, frm-3, frm-8, frpr-9, gar-1, gar-2, gbb-1, gbb-2, gfrl-1, glb-24, glb-25, glc-3, gpa-7, gpcp-1, H01G02.3, H10E21.5, H11E01.3, hda-4, hif-1, ida-1, ilcr-1, inx-1,
jip-1, jnk-1, jph-1, K05F1.6, K09E9.4, kcc-2, kcnl-1, kin-1, kin-2, kin-29, klp-4, klu-1, klu-2, kvs-3, lec-3, lev-10, lgc-39, lgc-50, lgc-56, lge-1, lim-9, lin-14, madd-4, marc-5, mec-1,
mef-2, mfsd-6, mgl-2, mgl-3, mpz-1, nca-2, ncs-2, ncx-4, nep-11, nep-21, nep-26, nfki-1, nhr-1, nhr-88, nlg-1, nlp-1, nlp-13, nlp-14, nlp-18, nlp-8, npr-2, nrsn-1, nrx-1, nssp-70, olrn-1,
pde-1, pde-3, pde-4, pdf-1, pdf-2, pdfr-1, pghm-1, pitp-1, plc-1, pll-1, prhg-1, ptl-1, qui-1, rab-3, rbf-1, rgs-6, rimb-1, rpy-1, saeg-1, sbt-1, scd-2, seb-3, sem-4, shl-1, sipa-1,
slo-1, slo-2, snt-4, srsy-2, sue-1, sul-2, syd-1, T07F12.4, T12A7.2, T13H5.1, T28D6.5, tag-180, tax-6, tbc-16, tbc-8, tmc-1, tom-1, tpa-1, trk-1, trp-2, twk-17, twk-2, tyra-3, unc-1, unc-10,
unc-103, unc-104, unc-13, unc-14, unc-18, unc-2, unc-36, unc-41, unc-43, unc-49, unc-58, unc-64, unc-7, unc-77, unc-79, unc-80, unc-9, VM106R.1, W05F2.7, W05H12.1, xbx-5, Y54G2A.26, Y9C2UA.1, ZC581.9, ZK265.7
